Organism: Homo sapiens
Source: Harmonizome dataset GO Biological Process Annotations
Set type: biological process
Association: gene-biological process associations from curated gene annotations
Measurement: association by literature curation

Genes (17):
- SETMAR (SET and mariner transposase domain methyltransferase)
- CDK9 (cyclin dependent kinase 9)
- THOC1 (THO complex subunit 1)
- MMS22L (MMS22 like, DNA repair protein)
- WRN (WRN RecQ like helicase)
- ALYREF (Aly/REF export factor)
- TONSL (tonsoku like, DNA repair protein)
- STRA13
- ZRANB3 (zinc finger RANBP2-type containing 3)
- PRIMPOL (primase and DNA directed polymerase)
- POLD1 (DNA polymerase delta 1, catalytic subunit)
- FANCM (FA complementation group M)
- ATRX (ATRX chromatin remodeler)
- TIPIN (TIMELESS interacting protein)
- BLM (BLM RecQ like helicase)
- SMARCAL1 (SNF2 related chromatin remodeling annealing helicase 1)
- BRCA2 (BRCA2 DNA repair associated)

Gene list: dna-dependent dna replication maintenance of fidelity
A DNA metabolic process that prevents or corrects errors to ensure that DNA is replicated accurately. Errors can be corrected either by intrinsic DNA polymerase proofreading activity or via mismatch repair. (Gene Ontology, GO_0045005)
Link: http://amigo.geneontology.org/amigo/term/GO:0045005
